oligosaccharyltransferase complex B
Mus musculus, Gene Ontology annotations

An oligosaccharyltransferase complex that contains STT3B as the catalytic subunit.

Identifier: GO:0160227
Synonyms: OST-B
Parent terms: is a oligosaccharyltransferase complex
Aspect: cellular component
Evidence codes: IEA electronic annotation; ISO sequence orthology

Genes annotated directly: part of, IEA; ISO (4):
- Rpn1 (ribophorin I)
- Dad1 (defender against cell death 1)
- Rpn2 (ribophorin II)
- Ost4 (oligosaccharyltransferase complex subunit 4 (non-catalytic))

Genes annotated directly: part of, ISO (4):
Stt3b, Tmem258, Magt1, Ddost
